# adult fibrosarcoma

Organism: Homo sapiens
Source: Harmonizome dataset DISEASES Text-mining Gene-Disease Association Evidence Scores
Set type: disease
Association: gene-disease associations from automated text-mining of biomedical literature
Measurement: association by text-mining

Genes (10):
MYOG, COL1A1, MYOD1, MKI67, PDGFB, MB, WT1, SKP1, HRAS, CD34
